activation of NF-kappaB-inducing kinase activity
Xenopus laevis, Gene Ontology annotations

The stimulation of the activity of NF-kappaB-inducing kinase through phosphorylation at specific residues.

Identifier: GO:0007250
Synonyms: activation of NIK activity
Parent terms: is a activation of protein kinase activity; part of non-canonical NF-kappaB signal transduction
Aspect: biological process
Evidence codes: IDA direct assay

Genes annotated directly (3):
- tifa.S (TRAF-interacting protein with forkhead-associated domain S homeolog): acts upstream of or within, IDA PMID:16023795
- traf6.L (TNF receptor associated factor 6 L homeolog): acts upstream of or within, IDA PMID:16023795
- traf6.S (TNF receptor associated factor 6 S homeolog): acts upstream of or within, IDA PMID:16023795
